Phenotype: tracheal metamere 1
Species: Drosophila melanogaster
Database: FlyBase phenotype annotations (phenotypic class, or the anatomical structure affected)
Description: Metameric subdivision of the tracheal system that originates in the mesothoracic segment (T2). As well as tracheating the mesothoracic segment, the major trachea of this metamere extends into all segments anterior to T2.
Identifier: FBbt:00005026
Synonyms: Tr1
Parent terms: is a dorsal ectoderm derivative; is a thoracic tracheal metamere
Child terms with annotated genes: larval ventral tracheal anastomosis 1 (1); larval tracheal branch of Tr1 (8); embryonic/larval cerebral tracheal anastomosis (1); anterior pupal spiracle (14)

Genes whose perturbation gives this phenotype (1):
- bnl (branchless): bnl<00857> (embryonic stage) PMID:8978613

Further genes annotated to more specific terms (23):
Atg8a Cdk8 comm crc CycC dpy Eip74EF esg Kr-h1 Max mir-14 morgue Nuak pio ru Sec5 Set8 Sox14 sty tkv TP53INP Trf2 unpg
